PMC8605363-mmc5.xlsx-G4quadruplex AltEx IR target-GeneName INSR
Homo sapiens, Enrichr library Rummagene kinases

Study: PMC8605363
Set type: gene sets mined from supplementary tables of open-access papers
Resource: https://rummagene.com/

Genes (91):
- ACAP3 (ArfGAP with coiled-coil, ankyrin repeat and PH domains 3)
- ACVRL1 (activin A receptor like type 1)
- ADAMTS4 (ADAM metallopeptidase with thrombospondin type 1 motif 4)
- ANKS3 (ankyrin repeat and sterile alpha motif domain containing 3)
- ANTKMT (adenine nucleotide translocase lysine methyltransferase)
- AP2M1 (adaptor related protein complex 2 subunit mu 1)
- ARHGAP27 (Rho GTPase activating protein 27)
- ARHGAP33 (Rho GTPase activating protein 33)
- ATG2A (autophagy related 2A)
- ATG4D (autophagy related 4D cysteine peptidase)
- BAHCC1 (BAH domain and coiled-coil containing 1)
- BBS10 (Bardet-Biedl syndrome 10)
- CACTIN (cactin, spliceosome C complex subunit)
- CCDC107 (coiled-coil domain containing 107)
- CENPV (centromere protein V)
- CHD3 (chromodomain helicase DNA binding protein 3)
- CHST1 (carbohydrate sulfotransferase 1)
- CREB3L4 (cAMP responsive element binding protein 3 like 4)
- DMTN (dematin actin binding protein)
- DNAJC5 (DnaJ heat shock protein family (Hsp40) member C5)
- E4F1 (E4F transcription factor 1)
- EGFL7 (EGF like domain multiple 7)
- ENTREP3 (endosomal transmembrane epsin interactor 3)
- EVI5L (ecotropic viral integration site 5 like)
- EXOC3L1 (exocyst complex component 3 like 1)
- GNB3 (G protein subunit beta 3)
- HDAC10 (histone deacetylase 10)
- HDAC7 (histone deacetylase 7)
- HEXD (hexosaminidase D)
- INTS14 (integrator complex subunit 14)
- IQGAP3 (IQ motif containing GTPase activating protein 3)
- KCTD17 (potassium channel tetramerization domain containing 17)
- KIF18B (kinesin family member 18B)
- KIFC2 (kinesin family member C2)
- MAN2C1 (mannosidase alpha class 2C member 1)
- MAP3K12 (mitogen-activated protein kinase kinase kinase 12)
- MEGF8 (multiple EGF like domains 8)
- METRN (meteorin, glial cell differentiation regulator)
- MINK1 (misshapen like kinase 1)
- MSL1 (MSL complex subunit 1)
- MYO15B (myosin XVB)
- NDOR1 (NADPH dependent diflavin oxidoreductase 1)
- NOTCH4 (notch receptor 4)
- OBSL1 (obscurin like cytoskeletal adaptor 1)
- OXLD1 (oxidoreductase like domain containing 1)
- PAN2 (poly(A) specific ribonuclease subunit PAN2)
- PKD1 (polycystin 1, transient receptor potential channel interacting)
- PLAG1 (PLAG1 zinc finger)
- PLEKHG4 (pleckstrin homology and RhoGEF domain containing G4)
- PLEKHG5 (pleckstrin homology and RhoGEF domain containing G5)
- PPP6R2 (protein phosphatase 6 regulatory subunit 2)
- RAD51D (RAD51 paralog D)
- RNF123 (ring finger protein 123)
- RNF146 (ring finger protein 146)
- ROBO3 (roundabout guidance receptor 3)
- SHROOM1 (shroom family member 1)
- SIX5 (SIX homeobox 5)
- SLC10A3 (solute carrier family 10 member 3)
- SLC17A9 (solute carrier family 17 member 9)
- SLC27A3 (solute carrier family 27 member 3)
- SLC2A6 (solute carrier family 2 member 6)
- SLC2A8 (solute carrier family 2 member 8)
- SLC33A2 (solute carrier family 33 member 2)
- SLC8B1 (solute carrier family 8 member B1)
- SORBS3 (sorbin and SH3 domain containing 3)
- SPACA6 (sperm acrosome associated 6)
- SPHK2 (sphingosine kinase 2)
- SPTBN5 (spectrin beta, non-erythrocytic 5)
- SRRM2 (serine/arginine repetitive matrix 2)
- STAT2 (signal transducer and activator of transcription 2)
- SURF2 (surfeit 2)
- TCF19 (transcription factor 19)
- TEPSIN (TEPSIN adaptor related protein complex 4 accessory protein)
- TESK1 (testis associated actin remodelling kinase 1)
- THAP7 (THAP domain containing 7)
- THBS3 (thrombospondin 3)
- THEMIS2 (thymocyte selection associated family member 2)
- TMC6 (transmembrane channel like 6)
- TMEM175 (transmembrane protein 175)
- TMEM25 (transmembrane protein 25)
- TRIM11 (tripartite motif containing 11)
- TRIM65 (tripartite motif containing 65)
- TRMT1 (tRNA methyltransferase 1)
- TRMT2A (tRNA methyltransferase 2A)
- TRPT1 (tRNA phosphotransferase 1)
- TSEN54 (tRNA splicing endonuclease subunit 54)
- UBA7 (ubiquitin like modifier activating enzyme 7)
- VILL (villin like)
- ZFTA (zinc finger translocation associated)
- ZNF213 (zinc finger protein 213)
- ZNF276 (zinc finger protein 276)
